Organism: Homo sapiens
Source: DisGeNET, all sources
Class: Disease or Syndrome

Score below 0.1, mostly text-mined (6):
COX8A, DEFB4A, DEFB104A, MIR155, DEFB104B, DEFB4B

Disease: Tinea cruris
UMLS: C1384589
